Disease: kidney disease
Species: Xenopus laevis
Database: Alliance of Genome Resources disease annotations
Description: A urinary system disease that is located in the kidney.
Identifier: DOID:557
Synonyms: impaired renal function disease; kidney diseases; KIDNEY DISORDER; KIDNEY DYSFUNCTION; nephropathy; renal disease
Parent terms: is a urinary system disease
Child terms with annotated genes: renal fibrosis (54); autosomal dominant tubulointerstitial kidney disease (8); glycogen storage disease X (2); renal hypoplasia (2); congenital anomalies of the kidney and urinary tract (13); multinucleated neurons, anhydramnios, renal dysplasia, cerebellar hypoplasia and hydranencephaly (1); kidney cortex disease (2); hypophosphatemic nephrolithiasis/osteoporosis (2); immunoglobulin light chain amyloidosis (4); autoimmune interstitial lung, joint, and kidney disease (2); neurodevelopmental disorder with microcephaly, cataracts, and renal abnormalities (1); Joubert syndrome 5 (1); Joubert syndrome 6 (1); Joubert syndrome 9 (1); renal hypertension (22); kidney failure (194); nephritis (168); hydronephrosis (10); Hantavirus hemorrhagic fever with renal syndrome (5); nephrosclerosis (7); granulomatosis with polyangiitis (11); nephrogenic diabetes insipidus (5); nephrocalcinosis (9); renal agenesis (8); renal artery disease (4); pyelitis (11); renal artery obstruction (2); cystic kidney disease (92); renal tubular transport disease (83); proteinuria (145); nephrolithiasis (20); Glomerular Diseases (146); Kidney Neoplasms (357); Hyperoxaluria (6); Zellweger syndrome (24); diabetes insipidus (14); renal tuberculosis (2); Goodpasture syndrome (2)
Further genes annotated only to more specific terms: 750
Evidence codes: IEA electronic annotation

Associated genes (268):
- pros1.L: marker via orthology, IEA based on PROS1 (Hsa)
- pon2.L: implicated via orthology, IEA based on PON2 (Hsa)
- hdac4.L: marker via orthology, IEA based on HDAC4 (Hsa)
- uba52.S (ubiquitin A-52 residue ribosomal protein fusion product 1 S homeolog): marker via orthology, IEA based on UBA52 (Hsa)
- pros1.S: marker via orthology, IEA based on PROS1 (Hsa)
- pdgfrb.S: marker via orthology, IEA based on PDGFRB (Hsa)
- hspb1.L (heat shock protein family B (small) member 1 L homeolog): marker via orthology, IEA based on HSPB1 (Hsa)
- timp3.L (TIMP metallopeptidase inhibitor 3 L homeolog): implicated via orthology, IEA based on TIMP3 (Hsa)
- selp.S: marker via orthology, IEA based on SELP (Hsa)
- adipoq.L: marker via orthology, IEA based on ADIPOQ (Hsa)
- selp.L: marker via orthology, IEA based on SELP (Hsa)
- myh9.S: marker via orthology, IEA based on MYH9 (Hsa)
- igf2.S: implicated via orthology, IEA based on IGF2 (Hsa)
- pdgfra.S: marker via orthology, IEA based on PDGFRA (Hsa)
- kng1.L (kininogen 1 L homeolog): implicated via orthology, IEA based on KNG1 (Hsa)
- fgf2.S: marker via orthology, IEA based on FGF2 (Hsa)
- lpl.S: implicated via orthology, IEA based on LPL (Hsa)
- gfpt2.L: implicated via orthology, IEA based on GFPT2 (Hsa)
- mmp1.S: implicated via orthology, IEA based on MMP1 (Hsa)
- birc5.S: marker via orthology, IEA based on BIRC5 (Hsa)
- ccr2.S: implicated via orthology, IEA based on CCR2 (Hsa)
- erbb2.L: implicated via orthology, IEA based on ERBB2 (Hsa)
- hspa1a.S: implicated via orthology, IEA based on HSPA1A (Hsa)
- fto.L: implicated via orthology, IEA based on FTO (Hsa)
- mapk1.S: marker via orthology, IEA based on MAPK1 (Hsa)
- srebf1.L (sterol regulatory element binding transcription factor 1 L homeolog): implicated via orthology, IEA based on SREBF1 (Hsa)
- htr2a.S (5-hydroxytryptamine (serotonin) receptor 2A, G protein-coupled S homeolog): implicated via orthology, IEA based on HTR2A (Hsa)
- cd38.L: implicated via orthology, IEA based on CD38 (Hsa)
- alb.S: marker via orthology, IEA based on ALB (Hsa)
- mmp3.L: marker via orthology, IEA based on MMP3 (Hsa)
- flt1.L: marker via orthology, IEA based on FLT1 (Hsa)
- bglap.S: marker via orthology, IEA based on BGLAP (Hsa)
- frem1l.L: implicated via orthology, IEA based on FREM1 (Hsa)
- prkcb.L: marker via orthology, IEA based on PRKCB (Hsa)
- eng.S (endoglin S homeolog): marker via orthology, IEA based on ENG (Hsa)
- f2.L: marker via orthology, IEA based on F2 (Hsa)
- ahsg.L: marker via orthology, IEA based on AHSG (Hsa)
- enpp1.L: implicated via orthology, IEA based on ENPP1 (Hsa)
- myh9.L: marker via orthology, IEA based on MYH9 (Hsa)
- ucp1.L: implicated via orthology, IEA based on UCP1 (Hsa)
- col6a3.L: marker via orthology, IEA based on COL6A3 (Hsa)
- srebf1.S: implicated via orthology, IEA based on SREBF1 (Hsa)
- zmym2.S (zinc finger MYM-type containing 2 S homeolog): implicated via orthology, IEA based on ZMYM2 (Hsa)
- wnt4.L (Wnt family member 4 L homeolog): implicated via orthology, IEA based on WNT4 (Hsa)
- cpb2.L: implicated via orthology, IEA based on CPB2 (Hsa) | marker via orthology, IEA based on CPB2 (Hsa)
- itgb2.L: marker via orthology, IEA based on ITGB2 (Hsa)
- klkb1.L: marker via orthology, IEA based on KLKB1 (Hsa)
- mmp1.L (matrix metallopeptidase 1 L homeolog): implicated via orthology, IEA based on MMP1 (Hsa)
- aqp2.S: marker via orthology, IEA based on AQP2 (Hsa)
- col1a2.L (collagen type I alpha 2 L homeolog): marker via orthology, IEA based on COL1A2 (Hsa)
- adra2b.S: implicated via orthology, IEA based on ADRA2B (Hsa)
- robo1.L: implicated via orthology, IEA based on ROBO1 (Hsa)
- met.L: implicated via orthology, IEA based on MET (Hsa)
- gpx1.L: implicated via orthology, IEA based on GPX1 (Hsa)
- nppb.L: marker via orthology, IEA based on NPPB (Hsa)
- top2a.L: marker via orthology, IEA based on TOP2A (Hsa)
- hgf.S: implicated via orthology, IEA based on HGF (Hsa)
- crp.2.S: implicated via orthology, IEA based on CRP (Hsa) | marker via orthology, IEA based on CRP (Hsa)
- mmp9.2.L: implicated via orthology, IEA based on MMP9 (Hsa)
- mapk1.L: marker via orthology, IEA based on MAPK1 (Hsa)
- uts2r.L: marker via orthology, IEA based on UTS2R (Hsa)
- serpinf1.L: marker via orthology, IEA based on SERPINF1 (Hsa)
- vcam1.L: marker via orthology, IEA based on VCAM1 (Hsa)
- alb.L: marker via orthology, IEA based on ALB (Hsa)
- kng1.S: implicated via orthology, IEA based on KNG1 (Hsa)
- serpine1.L: marker via orthology, IEA based on SERPINE1 (Hsa)
- prss1.L: marker via orthology, IEA based on PRSS1 (Hsa)
- col6a3.S: marker via orthology, IEA based on COL6A3 (Hsa)
- vcam1.S: marker via orthology, IEA based on VCAM1 (Hsa)
- fmod.S: marker via orthology, IEA based on FMOD (Hsa)
- plat.L (plasminogen activator, tissue L homeolog): marker via orthology, IEA based on PLAT (Hsa)
- arid1b.S: marker via orthology, IEA based on ARID1B (Hsa)
- vangl2.L: marker via orthology, IEA based on VANGL2 (Hsa)
- akr1b1.L: implicated via orthology, IEA based on AKR1B1 (Hsa) | marker via orthology, IEA based on AKR1B1 (Hsa)
- gpx3.S: marker via orthology, IEA based on GPX3 (Hsa)
- esr1.L: implicated via orthology, IEA based on ESR1 (Hsa)
- igfbp1.L (insulin like growth factor binding protein 1 L homeolog): implicated via orthology, IEA based on IGFBP1 (Hsa)
- sod2.S: implicated via orthology, IEA based on SOD2 (Hsa)
- gstm1.S: implicated via orthology, IEA based on GSTM1 (Hsa)
- alox5ap.S: implicated via orthology, IEA based on ALOX5AP (Hsa)
- cyp2j2.L: implicated via orthology, IEA based on CYP2J2 (Hsa)
- tnf.S: marker via orthology, IEA based on TNF (Hsa)
- cfh.L: implicated via orthology, IEA based on CFH (Hsa)
- xylt1.S: implicated via orthology, IEA based on XYLT1 (Hsa)
- erbb2.S: implicated via orthology, IEA based on ERBB2 (Hsa)
- fn1.L: marker via orthology, IEA based on FN1 (Hsa)
- exoc3l2.S: implicated via orthology, IEA based on EXOC3L2 (Hsa)
- akt1.L: marker via orthology, IEA based on AKT1 (Hsa)
- gstt1.L: implicated via orthology, IEA based on GSTT1 (Hsa)
- prss1.2.S: marker via orthology, IEA based on PRSS1 (Hsa)
- lmna.L: implicated via orthology, IEA based on LMNA (Hsa)
- gipr.S: implicated via orthology, IEA based on GIPR (Hsa)
- actn1.S: marker via orthology, IEA based on ACTN1 (Hsa)
- nppb.S: marker via orthology, IEA based on NPPB (Hsa)
- xylt1.L: implicated via orthology, IEA based on XYLT1 (Hsa)
- lnpep.L: marker via orthology, IEA based on LNPEP (Hsa)
- tnfrsf1a.L: marker via orthology, IEA based on TNFRSF1A (Hsa)
- ctla4.L: implicated via orthology, IEA based on CTLA4 (Hsa) | marker via orthology, IEA based on CTLA4 (Hsa)
- fgf2.L: marker via orthology, IEA based on FGF2 (Hsa)
- timp3.S: implicated via orthology, IEA based on TIMP3 (Hsa)
- sod1.S: implicated via orthology, IEA based on SOD1 (Hsa)
- cxcl10.L: marker via orthology, IEA based on CXCL10 (Hsa)
- agxt.S: implicated via orthology, IEA based on AGXT (Hsa)
- sod2.L: implicated via orthology, IEA based on SOD2 (Hsa)
- uts2.L: marker via orthology, IEA based on UTS2 (Hsa)
- dcn.S: marker via orthology, IEA based on DCN (Hsa)
- igf2.L: implicated via orthology, IEA based on IGF2 (Hsa)
- gsr.L: marker via orthology, IEA based on GSR (Hsa)
- hgf.L: implicated via orthology, IEA based on HGF (Hsa)
- adipoq.S: marker via orthology, IEA based on ADIPOQ (Hsa)
- cep290.L: implicated via orthology, IEA based on CEP290 (Hsa)
- rbp4.S: marker via orthology, IEA based on RBP4 (Hsa)
- egf.L: marker via orthology, IEA based on EGF (Hsa)
- apoa1.L: marker via orthology, IEA based on APOA1 (Hsa)
- nppa.S: marker via orthology, IEA based on NPPA (Hsa) | implicated via orthology, IEA based on NPPA (Hsa)
- fabp2.S: implicated via orthology, IEA based on FABP2 (Hsa)
- apoc1.L: marker via orthology, IEA based on APOC1 (Hsa)
- pdgfb.L: marker via orthology, IEA based on PDGFB (Hsa)
- notch4.S: marker via orthology, IEA based on NOTCH4 (Hsa)
- gipr.L: implicated via orthology, IEA based on GIPR (Hsa)
- pdgfa.S: marker via orthology, IEA based on PDGFA (Hsa)
- apoe.S: implicated via orthology, IEA based on APOE (Hsa)
- pecam1.S: marker via orthology, IEA based on PECAM1 (Hsa)
- gpx3.L: marker via orthology, IEA based on GPX3 (Hsa)
- hspb1.S: marker via orthology, IEA based on HSPB1 (Hsa)
- crp.L (C-reactive protein, pentraxin-related L homeolog): marker via orthology, IEA based on CRP (Hsa) | implicated via orthology, IEA based on CRP (Hsa)
- mmp9.S: implicated via orthology, IEA based on MMP9 (Hsa)
- apoa1.S (apolipoprotein A-I S homeolog): marker via orthology, IEA based on APOA1 (Hsa)
- pdgfa.L: marker via orthology, IEA based on PDGFA (Hsa)
- tcf7l2.L: implicated via orthology, IEA based on TCF7L2 (Hsa)
- mmp9.2.S: implicated via orthology, IEA based on MMP9 (Hsa)
- alox5ap.L: implicated via orthology, IEA based on ALOX5AP (Hsa)
- zmym2.L: implicated via orthology, IEA based on ZMYM2 (Hsa)
- akr1b1.S: implicated via orthology, IEA based on AKR1B1 (Hsa) | marker via orthology, IEA based on AKR1B1 (Hsa)
- il6.S: implicated via orthology, IEA based on IL6 (Hsa)
- akt1.S: marker via orthology, IEA based on AKT1 (Hsa)
- rhoa.L: marker via orthology, IEA based on RHOA (Hsa)
- hdac2.S (histone deacetylase 2 S homeolog): marker via orthology, IEA based on HDAC2 (Hsa)
- igfbp1.S (insulin like growth factor binding protein 1 S homeolog): implicated via orthology, IEA based on IGFBP1 (Hsa)
- aqp2.L: marker via orthology, IEA based on AQP2 (Hsa)
- apob.S: marker via orthology, IEA based on APOB (Hsa)
- ccr2.L: implicated via orthology, IEA based on CCR2 (Hsa)
- lipc.S: implicated via orthology, IEA based on LIPC (Hsa)
- fas.S: marker via orthology, IEA based on FAS (Hsa)
- agt.S: implicated via orthology, IEA based on AGT (Hsa)
- tcf7l2.S: implicated via orthology, IEA based on TCF7L2 (Hsa)
- hsd11b1.L: implicated via orthology, IEA based on HSD11B1 (Hsa)
- cndp1.L: implicated via orthology, IEA based on CNDP1 (Hsa)
- ppargc1a.S (PPARG coactivator 1 alpha S homeolog): implicated via orthology, IEA based on PPARGC1A (Hsa)
- adra2b.L: implicated via orthology, IEA based on ADRA2B (Hsa)
- cyba.L: implicated via orthology, IEA based on CYBA (Hsa)
- f3.S: marker via orthology, IEA based on F3 (Hsa)
- htr2a.L: implicated via orthology, IEA based on HTR2A (Hsa)
- agxt.L: implicated via orthology, IEA based on AGXT (Hsa)
- mthfr.S: implicated via orthology, IEA based on MTHFR (Hsa)
- agt.L: implicated via orthology, IEA based on AGT (Hsa)
- wnt4.S: implicated via orthology, IEA based on WNT4 (Hsa)
- flt1.S: marker via orthology, IEA based on FLT1 (Hsa)
- slc2a1.L: implicated via orthology, IEA based on SLC2A1 (Hsa)
- il10.L: implicated via orthology, IEA based on IL10 (Hsa)
- epo.L: implicated via orthology, IEA based on EPO (Hsa)
- vangl2.S: marker via orthology, IEA based on VANGL2 (Hsa)
- tnfrsf11b.L: marker via orthology, IEA based on TNFRSF11B (Hsa)
- sod1.L: implicated via orthology, IEA based on SOD1 (Hsa)
- tnf.L: marker via orthology, IEA based on TNF (Hsa)
- ucp1.S: implicated via orthology, IEA based on UCP1 (Hsa)
- slc2a1.S: implicated via orthology, IEA based on SLC2A1 (Hsa)
- igf1.S (insulin like growth factor 1 S homeolog): marker via orthology, IEA based on IGF1 (Hsa)
- edn1.L: marker via orthology, IEA based on EDN1 (Hsa)
- lpl.L: implicated via orthology, IEA based on LPL (Hsa)
- cxcl10.S: marker via orthology, IEA based on CXCL10 (Hsa)
- faslg.S: marker via orthology, IEA based on FASLG (Hsa)
- mtrr.L (5-methyltetrahydrofolate-homocysteine methyltransferase reductase L homeolog): implicated via orthology, IEA based on MTRR (Hsa)
- vegfa.S: marker via orthology, IEA based on VEGFA (Hsa)
- glo1.S: implicated via orthology, IEA based on GLO1 (Hsa)
- ccl5.S: implicated via orthology, IEA based on CCL5 (Hsa) | marker via orthology, IEA based on CCL5 (Hsa)
- met.S: implicated via orthology, IEA based on MET (Hsa)
- uts2r.S: marker via orthology, IEA based on UTS2R (Hsa)
- f2.S: marker via orthology, IEA based on F2 (Hsa)
- birc5.L: marker via orthology, IEA based on BIRC5 (Hsa)
- lnpep.S: marker via orthology, IEA based on LNPEP (Hsa)
- trpa1.L: implicated via orthology, IEA based on TRPA1 (Hsa)
- frem1.L (FRAS1 related extracellular matrix 1 L homeolog): implicated via orthology, IEA based on FREM1 (Hsa)
- itga2.L: implicated via orthology, IEA based on ITGA2 (Hsa)
- irs2.L: marker via orthology, IEA based on IRS2 (Hsa)
- esr1.S: implicated via orthology, IEA based on ESR1 (Hsa)
- gpx1.S: implicated via orthology, IEA based on GPX1 (Hsa)
- uts2.S: marker via orthology, IEA based on UTS2 (Hsa)
- crp.2.L: implicated via orthology, IEA based on CRP (Hsa) | marker via orthology, IEA based on CRP (Hsa)
- hdac4.S: marker via orthology, IEA based on HDAC4 (Hsa)
- igf1.L: marker via orthology, IEA based on IGF1 (Hsa)
- ren.S: implicated via orthology, IEA based on REN (Hsa)
- vegfa.L: marker via orthology, IEA based on VEGFA (Hsa)
- tnfsf10.S (TNF superfamily member 10 S homeolog): marker via orthology, IEA based on TNFSF10 (Hsa)
- hdac5.S: marker via orthology, IEA based on HDAC5 (Hsa)
- tnfrsf1a.S: marker via orthology, IEA based on TNFRSF1A (Hsa)
- fn1.S: marker via orthology, IEA based on FN1 (Hsa)
- mthfr.L: implicated via orthology, IEA based on MTHFR (Hsa)
- epo.S: implicated via orthology, IEA based on EPO (Hsa)
- edn1.S (endothelin 1 S homeolog): marker via orthology, IEA based on EDN1 (Hsa)
- tnfsf10.L: marker via orthology, IEA based on TNFSF10 (Hsa)
- prkcb.S (protein kinase C beta S homeolog): marker via orthology, IEA based on PRKCB (Hsa)
- cav1.L: marker via orthology, IEA based on CAV1 (Hsa)
- rhoa.S: marker via orthology, IEA based on RHOA (Hsa)
- uba52.L: marker via orthology, IEA based on UBA52 (Hsa)
- rbp4.L (retinol binding protein 4 L homeolog): marker via orthology, IEA based on RBP4 (Hsa)
- cndp1.S: implicated via orthology, IEA based on CNDP1 (Hsa)
- ift56.L: implicated via orthology, IEA based on IFT56 (Hsa)
- f3.L: marker via orthology, IEA based on F3 (Hsa)
- vwf.L: marker via orthology, IEA based on VWF (Hsa)
- cyba.S: implicated via orthology, IEA based on CYBA (Hsa)
- pdgfb.S: marker via orthology, IEA based on PDGFB (Hsa)
- il6.L: implicated via orthology, IEA based on IL6 (Hsa)
- apoe.L: implicated via orthology, IEA based on APOE (Hsa)
- hsd11b1.S: implicated via orthology, IEA based on HSD11B1 (Hsa)
- hdac5.L: marker via orthology, IEA based on HDAC5 (Hsa)
- arid1b.L: marker via orthology, IEA based on ARID1B (Hsa)
- lmna.S (lamin A/C S homeolog): implicated via orthology, IEA based on LMNA (Hsa)
- faslg.L: marker via orthology, IEA based on FASLG (Hsa)
- crp.4.L: marker via orthology, IEA based on CRP (Hsa) | implicated via orthology, IEA based on CRP (Hsa)
- ccl5.L: marker via orthology, IEA based on CCL5 (Hsa) | implicated via orthology, IEA based on CCL5 (Hsa)
- pecam1.L: marker via orthology, IEA based on PECAM1 (Hsa)
- vps33b.L: implicated via orthology, IEA based on VPS33B (Hsa)
- cd40lg.L: marker via orthology, IEA based on CD40LG (Hsa)
- hnf1b.S: implicated via orthology, IEA based on HNF1B (Hsa)
- hspa1a.L: implicated via orthology, IEA based on HSPA1A (Hsa)
- birc5l.L: marker via orthology, IEA based on BIRC5 (Hsa)
- actn1.L: marker via orthology, IEA based on ACTN1 (Hsa)
- hnf1b.L: implicated via orthology, IEA based on HNF1B (Hsa)
- fabp2.L: implicated via orthology, IEA based on FABP2 (Hsa)
- pon2.S: implicated via orthology, IEA based on PON2 (Hsa)
- apob.L: marker via orthology, IEA based on APOB (Hsa)
- robo1.S (roundabout guidance receptor 1 S homeolog): implicated via orthology, IEA based on ROBO1 (Hsa)
- lipc.L: implicated via orthology, IEA based on LIPC (Hsa)
- il10.S: implicated via orthology, IEA based on IL10 (Hsa)
- ace.L: implicated via orthology, IEA based on ACE (Hsa)
- agtr1.S (angiotensin II receptor type 1 S homeolog): implicated via orthology, IEA based on AGTR1 (Hsa)
- hdac2.L (histone deacetylase 2 L homeolog): marker via orthology, IEA based on HDAC2 (Hsa)
- cfh.S: implicated via orthology, IEA based on CFH (Hsa)
- lta.L: implicated via orthology, IEA based on LTA (Hsa)
- cpb2.S: implicated via orthology, IEA based on CPB2 (Hsa) | marker via orthology, IEA based on CPB2 (Hsa)
- ctla4.S: marker via orthology, IEA based on CTLA4 (Hsa) | implicated via orthology, IEA based on CTLA4 (Hsa)
- lta.S: implicated via orthology, IEA based on LTA (Hsa)
- pdgfra.L: marker via orthology, IEA based on PDGFRA (Hsa)
- tnfrsf11b.S: marker via orthology, IEA based on TNFRSF11B (Hsa)
- glo1.L: implicated via orthology, IEA based on GLO1 (Hsa)
- ppargc1a.L: implicated via orthology, IEA based on PPARGC1A (Hsa)
- prss2.L (serine protease 2 L homeolog): marker via orthology, IEA based on PRSS2 (Hsa)
- eng.L: marker via orthology, IEA based on ENG (Hsa)
- col1a2.S: marker via orthology, IEA based on COL1A2 (Hsa)
- gfpt1.S (glutamine--fructose-6-phosphate transaminase 1 S homeolog): marker via orthology, IEA based on GFPT1 (Hsa)
- dcn.L: marker via orthology, IEA based on DCN (Hsa)
- havcr1.L: marker via orthology, IEA based on HAVCR1 (Hsa)
- nos3.L: implicated via orthology, IEA based on NOS3 (Hsa)
- ace2.S: implicated via orthology, IEA based on ACE2 (Hsa)
- nppa.L: implicated via orthology, IEA based on NPPA (Hsa) | marker via orthology, IEA based on NPPA (Hsa)
- ace2.L: implicated via orthology, IEA based on ACE2 (Hsa)
- hspa8.L (heat shock protein family A (Hsp70) member 8 L homeolog): marker via orthology, IEA based on HSPA8 (Hsa)
- cd40lg.S: marker via orthology, IEA based on CD40LG (Hsa)
- rhoa.2.S: marker via orthology, IEA based on RHOA (Hsa)
- agtr1.L: implicated via orthology, IEA based on AGTR1 (Hsa)
- trpa1.S: implicated via orthology, IEA based on TRPA1 (Hsa)
- mtor.L: implicated via orthology, IEA based on MTOR (Hsa)
- cav1.S: marker via orthology, IEA based on CAV1 (Hsa)
- serpine1.S: marker via orthology, IEA based on SERPINE1 (Hsa)
- exoc3l2.L: implicated via orthology, IEA based on EXOC3L2 (Hsa)
- f7.S: marker via orthology, IEA based on F7 (Hsa)
- birc5l.S: marker via orthology, IEA based on BIRC5 (Hsa)
